Gene list: PMC6251785-mmc4.xls-DM-ID DMPK
Species: Homo sapiens
Database: Enrichr library Rummagene kinases
Study: PMC6251785
Set type: gene sets mined from supplementary tables of open-access papers
Resource: https://rummagene.com/

Genes (347):
FOLR2, PMM1, PPP1R3D, TMEM200A, CDC42EP4, RHOB, NICN1, KCNE2, PTPMT1, DHCR24, MICU2, TMEM236, RBP7, CES4A, IDH3G, HKDC1, NUDT12, STOM, FGF11, BHLHE22, NDUFA5, RGL1, TMEM242, TLR4, VPS37A,
PPP6C, LRIT3, RPL15, CTDSPL, ADTRP, HTRA1, MKRN2, SLC18A3, SLC33A2, HSDL2, STIM1, EAPP, POU3F1, LDB2, TAF9B, GABARAPL2, SCGN, NUDT2, FAM227A, GCAT, NYX, CMAS, CRYL1, ARSG, CLDND2,
FGFR3, SCHIP1, PALS1, SDS, ERG28, RNF180, FAM227B, CRPPA, MAX, RAB26, RAB4A, BDH2, PEX7, SLC49A4, OTUB1, MAP4K3, RNF182, ETFRF1, RGS20, PRDX5, R3HCC1, WDR25, EIF1AY, RTF2, TMEM47,
FBXO3, BCAR3, RPP25L, MMP28, WNT2B, PADI4, PITHD1, ANKRD29, KLHDC2, PIP4P1, CCDC73, PEX11A, EGLN1, DET1, MIA2, UBE2D1, SCFD1, MPPE1, TMPRSS13, LIN7B, EFR3A, TMEM178A, FRG2, NDUFC2-KCTD14, ME1,
ISCA1, CRYZL1, STK17B, SPINK2, CHURC1, GPX3, GLIPR1L2, CIART, WNT7A, MRPL46, FBXO25, CTAGE9, NDUFC2, CHCHD1, PCDH9, PALS2, SNTA1, PCSK9, ATP2A1, ARL14EP, CLTRN, SDCBP2, FAM229B, SLC27A6, CCDC198,
GLRX5, DNPH1, GIN1, YAF2, FAM186A, PCDH8, BEX3, APOH, PSAP, AIFM2, MPI, ABCA4, WASL, CLDND1, SLC25A16, ABHD1, PPP2CB, MT2A, GTF2H5, SLITRK3, ATP5MK, POU2AF3, CTAGE6, CFC1B, SLC22A15,
CDHR3, SELENOK, BHLHE41, NFKBIA, SLC7A8, SLC9A9, CTAGE15, POLR2M, LCN8, LAMP5, BAALC, ANAPC16, ATPAF1, ZNF32, POPDC3, RIPK2, IL34, CFAP68, PAPLN, ACSL3, HPCAL1, GATA1, STRIP2, SARAF, SOD1,
STK39, LPL, EFNA5, UBA5, LYRM9, ABHD17C, CARMIL1, FAM228A, PLRG1, COX6C, DMRTA1, MAP3K12, TSPAN5, ACTR3B, MT1X, ABHD12B, EIF1AX, DCUN1D1, HBS1L, NECAB1, ECHS1, CUL3, NDUFAF1, ARMC8, MAP2K1,
APBB3, SNTG1, AS3MT, PKD1L3, TCFL5, ATXN10, ASPH, PCDHGB7, AK3, GMPR2, GPR19, USH2A, PCTP, KATNBL1, MYBPC1, CHRNA7, S100A14, NHLRC1, MLC1, GM2A, TCEAL1, SNURF, DRC11, RAB28, LYVE1,
SLC16A8, SPARC, NUDT8, CTXN2, TIPE3, PRKAR2B, BRS3, MLST8, CTNNBIP1, RHOXF1, PCSK1N, SFXN1, FGFR1OP2, ARMC12, FIG4, ALDH9A1, CDKL3, GPR137B, MRPL10, ATP6V1D, RBP4, FRG2B, CCDC25, ABHD10, MPC1,
INHA, NGB, CFC1, PARP3, FXYD2, EIF4E3, COX4I1, RAB14, PNPO, TRPM3, CDADC1, RAB37, METRN, EPS15, OSBPL1A, SUCLA2, GNG8, ETFDH, TNFSF18, HEPH, VIPAS39, PGAP3, CWF19L1, PSEN1, NMB,
IZUMO4, GALNT11, SRI, PPFIA4, TXN2, PFN2, STUB1, SNORC, RPRD1A, ENKUR, CTAGE1, NRG4, CTAGE8, PCMT1, LMNTD1, ALDH7A1, GP9, ZMAT4, DDO, MME, MTIF3, KLHL31, FRG2C, ANLN, TMEM65,
BORCS5, C2CD4D, NDFIP2, PRKAR1B, FAM216A, EAF2, SLC1A3, GSTM1, LYRM2, UBAC1, VAPA, TMIE, NRGN, ACKR4, OAZ2, IFNE, CTAGE4, CYP2J2, RWDD2A, SPATA9, GSTM5, CHN1, GEMIN8, TCEANC, FOLR3,
VPS41, CCL17, ZBTB1, STK25, SLC39A9, ISCU, PACSIN3, CRYBB1, MAP2K5, CARTPT, COQ3, BNIP3, CHRFAM7A, GSTM3, PHKG1, AGT, NUPR1, TUBA4A, SLC41A3, AK8, SLC25A26, FREM1
